Vif-mediated degradation of APOBEC3G
Homo sapiens, miEAA, miRPathDB Reactome mature

microRNAs (9):
- hsa-miR-100-5p
- hsa-miR-186-5p
- hsa-miR-324-5p
- hsa-miR-331-3p
- hsa-miR-488-3p
- hsa-miR-615-3p
- hsa-miR-651-3p
- hsa-miR-653-5p
- hsa-miR-92a-3p
